microRNA set: negative regulation of platelet-derived growth factor receptor-alpha signaling pathway (GO:2000584)
Species: Homo sapiens
Database: miEAA, GO Annotations indirect mature

microRNAs (39):
hsa-miR-149-3p hsa-miR-6785-5p hsa-miR-3913-5p hsa-miR-3689a-3p hsa-miR-200c-3p hsa-miR-6745 hsa-miR-6788-5p hsa-miR-429 hsa-miR-4728-5p hsa-miR-200b-3p hsa-miR-450a-1-3p hsa-miR-1273h-5p hsa-miR-30c-1-3p hsa-miR-4635 hsa-miR-6883-5p hsa-miR-6780a-5p hsa-miR-6799-5p hsa-miR-5585-3p hsa-miR-3122 hsa-miR-887-5p hsa-miR-214-5p hsa-miR-3689c hsa-miR-3613-3p hsa-miR-155-5p hsa-miR-30c-2-3p
hsa-miR-128-3p hsa-miR-363-5p hsa-miR-6513-5p hsa-miR-30b-3p hsa-miR-3165 hsa-miR-6514-3p hsa-miR-7106-5p hsa-miR-122-5p hsa-miR-6779-5p hsa-miR-183-5p hsa-miR-383-3p hsa-miR-3689b-3p hsa-miR-4474-5p hsa-miR-6811-3p
